Gene set: mRNA splicing, via spliceosome (GO:0000398)
Species: Saccharomyces cerevisiae
Database: YeastEnrichr library GO Biological Process 2018
Set type: genes annotated to a Gene Ontology biological process

Genes (66):
- CWC23 (U2-type spliceosomal complex subunit CWC23)
- SMB1 (mRNA splicing protein SMB1)
- URN1 (Urn1p)
- MRN1 (Mrn1p)
- SPP381 (U4/U6-U5 snRNP complex subunit SPP381)
- CUS2 (U2 snRNP complex subunit CUS2)
- SMD3 (mRNA splicing protein SMD3)
- PRP40 (snoRNA-splicing protein PRP40)
- SAD1 (mRNA splicing protein SAD1)
- CWC21 (U2-type spliceosomal complex subunit CWC21)
- LSM3 (U4/U6-U5 snRNP complex subunit LSM3)
- SNU71 (Snu71p)
- SNU23 (U4/U6-U5 snRNP complex subunit SNU23)
- LEA1 (U2 snRNP complex subunit LEA1)
- LSM4 (U6 snRNA complex subunit LSM4)
- SPP2 (spliceosome ATPase-activating subunit SPP2)
- RDS3 (U2 snRNP complex subunit RDS3)
- CWC24 (U2-type spliceosomal complex subunit CWC24)
- SQS1 (Sqs1p)
- NRD1 (Nrd1 complex RNA-binding subunit)
- HUB1 (ubiquitin-like protein HUB1)
- BUD31 (U2 snRNP complex subunit BUD31)
- YSF3 (U2 snRNP complex subunit YSF3)
- PRP46 (mRNA splicing protein PRP46)
- LSM6 (U4/U6-U5 snRNP complex subunit LSM6)
- USA1 (Usa1p)
- RIM4 (Rim4p)
- CWC25 (U2-type spliceosomal complex subunit CWC25)
- LSM7 (Sm-like protein LSM7)
- IST3 (U2 snRNP complex subunit IST3)
- CBC2 (nuclear cap-binding protein subunit CBC2)
- SPP382 (mRNA splicing protein SPP382)
- SNU56 (Snu56p)
- PRP43 (DEAH-box ATP-dependent RNA helicase PRP43)
- SNU66 (U4/U6-U5 snRNP complex subunit SNU66)
- SMD1 (mRNA splicing protein SMD1)
- PML1 (Pml1p)
- SKY1 (serine/threonine protein kinase SKY1)
- CWC15 (U2-type spliceosomal complex subunit CWC15)
- CUS1 (U2 snRNP complex subunit CUS1)
- CWC22 (U2-type spliceosomal complex subunit CWC22)
- WHI4 (Whi4p)
- MSL5 (mRNA splicing protein MSL5)
- YJR084W (uncharacterized protein)
- PRP42 (mRNA splicing protein PRP42)
- PRP31 (U4/U6-U5 snRNP complex subunit PRP31)
- DBR1 (RNA lariat debranching enzyme)
- LSM8 (U4/U6-U5 snRNP complex subunit LSM8)
- LSM2 (Sm-like protein LSM2)
- WHI3 (mRNA-binding protein WHI3)
- SUB2 (ATP-dependent RNA helicase SUB2)
- BRR1 (Brr1p)
- MSL1 (U2 snRNP complex subunit MSL1)
- SMD2 (mRNA splicing protein SMD2)
- THP3 (Thp3p)
- LSM5 (RNA-binding protein LSM5)
- SNU114 (U5 snRNP GTPase SNU114)
- STO1 (Sto1p)
- NAB6 (Nab6p)
- MUD1 (Mud1p)
- HSH49 (U2 snRNP complex subunit HSH49)
- SWT21 (Swt21p)
- NTC20 (Ntc20p)
- HSH155 (U2 snRNP complex subunit HSH155)
- RSE1 (U2 snRNP complex subunit RSE1)
- BRR2 (ATP-dependent RNA helicase BRR2)
